Organism: Homo sapiens
Source: ChEA3 tissue library, other lower GI
Content: genes co-expressed with the factor in samples of this tissue

Co-expressed genes (300):
RP4-631H13.6, HCG9P5, MICE, PDPK1, E2F4, VPS11, AC055876.1, AC093724.2, GS1-259H13.13, PINK1, C1QTNF9B, PTCHD3P1, MYADML2, RP11-723O4.3, STRIP1, XXBAC-BPG181B23.6, RP11-10K17.3, RPS9P1, RP13-210D15.9, AC090958.5, RHOBTB2, PCBP2, IFNWP19, FIGNL2, RPS21P4,
RP11-141C7.2, RP11-576N17.3, R3HDM2, NEURL4, TSPEAR, NPPA, RP11-505K9.4, BAHD1, POLDIP2, IQSEC3, H2BP2, OR52V1P, KRTAP5-2, FAM27B, RP11-274B21.2, OVCA2, PFN1P6, RP11-250H24.2, RP11-404P21.9, CYP4F25P, GAPDHS, OR10Y1P, RP4-803A2.2, OR5BA1P, RP11-96C23.11,
AC005779.2, PFN1P9, ZBTB45P1, AC010642.2, FBP2, RP11-403P17.5, RP11-77K12.5, RP4-614O4.11, RP11-274B21.12, BEND3P3, AC243587.1, HMGN2P5, RP11-123K3.4, AC213203.1, ZBTB32, NUP210P3, RP11-454P7.3, MALL, KRT89P, TLX1, ALX3, ACTN3, ACR, RP11-690I21.3, RP11-23J9.6,
CH17-478G19.2, NBPF4, SULT1A3, RP11-885B4.2, NBPF7P, MOXD2P, MYH1, CPLX3, PFN1P4, RP3-465N24.5, SVIL2P, PTMAP4, NBPF6, RP11-141C7.5, TRGV4, ENPP7P2, RP11-69H7.2, GPR79P, RP11-440I14.4, TRBV27, CEACAM20, ZNRF2P2, AL078584.1, AC073464.7, RP11-382B18.5,
PDXDC1, AC130709.1, BMS1P21, AC027682.1, CTXN2, FAM187B2P, AC007228.8, CYP4F23P, RPL23AP1, ENPP7P7, HMGN2P47, RP5-875O13.7, PDZK1P1, PFN1P3, GREP1, CHRNB2, GS1-600G8.4, ABHD16A, PHB1P8, RBMY2TP, RBMY2EP, SLC25A24P1, ANTXRLP1, RP11-15B24.3, VENTXP6,
C5orf67, ENPP7P3, TMEM247, ANTXRL, FLVCR2, TRBV11-1, RP11-474N8.9, TRGV3, CDRT15P1, CDRT15, RP11-100G15.12, RP11-481L19.3, CPSF1P1, PPP1R2P1, RP11-586K12.13, NIPA2P1, SPDYE18, TMEM238L, AKR1C8, RP11-481L19.2, RP11-157L3.6, AC096579.13, ST3GAL1P1, API5P2, C20orf204,
IL9R, SLC6A21P, RP11-212P7.1, RP11-214K3.25, CSPG4P13, BP-2171C21.2, HSFY2, SEC16B, PGBD4P3, RP11-343C2.9, AC025263.3, RP5-1059H15.1, RP11-478C6.2, RP11-12A20.11, BMS1P7, AP002884.2, LILRP2, TIRAP, NME2P1, TRGV1, TUBAP2, DEFB131A, KRT73, RP11-23J9.3, TRGV5,
RP11-1223D19.2, RP11-84A14.6, MT1CP, RP11-403I13.9, OR8B1P, PFN1P10, CTC-250P20.2, PPP1R9B, NBPF5P, OR8T1P, AP005242.1, PDPK2P, FAM74A3, RP11-741G21.1, FADS2B, ATXN3L, FAM25G, HCG22, RP1-172N19.1, FAM25A, ALPP, RP11-508N22.9, LRRC77P, RP11-64D22.5, SKOR1,
RP11-402G3.5, FOXD3, CDR1, SPTLC1P1, SIGLEC17P, AC114737.3, RP11-495P10.9, RP11-83J16.3, ENPP7P4, XX-FW81066F1.2, CTD-2575K13.6, OR5BT1P, RP11-119F19.4, NKX2-2, HMGN2P28, SLC25A24P2, HMGN2P20, CTD-2547E10.6, AP003419.11, BMS1P3, HNRNPA1P33, NUTM2A, RPL7P60, PRSS51, RP11-106M3.2,
XKR7, PIK3R6, GOLGA7B, SNX18P2, OR52H2P, AC018804.6, GLUD1P6, CTD-2134P3.2, MRPS6P2, LY6L, OR2A1, CTC-295J13.3, UOX, RP11-23J9.7, RP11-392E22.5, IDSP1, RP11-456N14.6, RP11-294C11.1, SERPINA15P, RP11-453E17.3, CAPN5, RP11-529I21.2, OR5BK1P, RP11-536C10.20, ABCB1,
DEFB109B, CALR4P, MYH2, RP11-433C9.3, PAGE5, RPL12P14, PKD1L3, SNX18P26, RP11-58C22.1, RP11-12A20.13, DNMT3L, MT1DP, PGAM2, IMPA1P1, UBE2L2, RP11-40F6.1, HCG27, CICP4, RP11-345F18.1, HNRNPA1P62, RIOX1, RPL23AP18, GBGT1, MED28P7, RP5-937E21.8,
CCDC179, RP11-50E11.2, SIGLEC6, AP1B1P1, IL36RN, CSPG4P11, CD99P1, RAB40AL, HNRNPA1P9, HNRNPA3P7, RP11-1281K21.2, RP11-193F5.4, RP11-368M16.7, CH17-385C13.2, MGAM2, SMIM10L2B, FAM27D1, HNRNPA1P7, RP11-403I13.4, CTC-479C5.6, TRBV11-3, HNRNPCP2, FMO2, IGKJ2, ST7

Transcription factor: ZFP41 (ZFP41 zinc finger protein)
